microRNA set: P00013 Cell cycle
Species: Homo sapiens
Database: miEAA, miRWalk Pathways mature

microRNAs (84):
hsa-let-7a-5p, hsa-let-7b, hsa-let-7b-5p, hsa-let-7f-5p, hsa-miR-1-3p, hsa-miR-103a-3p, hsa-miR-106b-5p, hsa-miR-107, hsa-miR-10a-5p, hsa-miR-10b-5p, hsa-miR-1236-3p, hsa-miR-124-3p, hsa-miR-125b-5p, hsa-miR-132-3p, hsa-miR-138-5p, hsa-miR-142-3p, hsa-miR-151a-3p, hsa-miR-155-5p, hsa-miR-15a-5p, hsa-miR-15b-5p, hsa-miR-16-1-3p, hsa-miR-16-5p, hsa-miR-17-5p, hsa-miR-182-5p, hsa-miR-183-5p,
hsa-miR-185-5p, hsa-miR-186-5p, hsa-miR-192-5p, hsa-miR-193b-3p, hsa-miR-195-5p, hsa-miR-196a-5p, hsa-miR-19a-3p, hsa-miR-19b-1-5p, hsa-miR-19b-3p, hsa-miR-206, hsa-miR-20a-5p, hsa-miR-215-5p, hsa-miR-221-3p, hsa-miR-23b-3p, hsa-miR-24-3p, hsa-miR-26a-5p, hsa-miR-26b-5p, hsa-miR-27b-3p, hsa-miR-296-5p, hsa-miR-301a-3p, hsa-miR-302a-3p, hsa-miR-302b-3p, hsa-miR-302c-3p, hsa-miR-302d-3p, hsa-miR-320a-3p,
hsa-miR-324-3p, hsa-miR-324-5p, hsa-miR-331-3p, hsa-miR-335-5p, hsa-miR-338-3p, hsa-miR-342-3p, hsa-miR-342-5p, hsa-miR-34a-5p, hsa-miR-34b-3p, hsa-miR-365a-3p, hsa-miR-374b-5p, hsa-miR-378a-3p, hsa-miR-378a-5p, hsa-miR-423-5p, hsa-miR-424-5p, hsa-miR-425-5p, hsa-miR-449a, hsa-miR-484, hsa-miR-503-5p, hsa-miR-520b-3p, hsa-miR-615-3p, hsa-miR-7-5p, hsa-miR-744-5p, hsa-miR-760, hsa-miR-769-5p,
hsa-miR-877-3p, hsa-miR-877-5p, hsa-miR-9-5p, hsa-miR-92a-3p, hsa-miR-92b-3p, hsa-miR-93-3p, hsa-miR-93-5p, hsa-miR-940, hsa-miR-98-5p
